Gm10501
Mus musculus, miEAA, NPInter mature

microRNAs (13):
- mmu-miR-6413
- mmu-miR-24-3p
- mmu-miR-185-5p
- mmu-miR-882
- mmu-miR-6361
- mmu-miR-5124b
- mmu-miR-127-3p
- mmu-miR-6369
- mmu-miR-6539
- mmu-miR-7220-3p
- mmu-miR-128-3p
- mmu-miR-134-5p
- mmu-miR-6410
